WAY-612623
Homo sapiens, Probes & Drugs

Targets (5):
- GAA (alpha glucosidase): biochemical pActivity 4.3
- KMT2A (lysine methyltransferase 2A): biochemical pActivity 4.55
- MEN1 (menin 1): biochemical pActivity 4.55
- RAB9A (RAB9A, member RAS oncogene family): biochemical pActivity 5.25
- TGR: biochemical pActivity 4.3
